Organism: Sus scrofa
Source: Gene Ontology annotations
Aspect: biological process
Evidence codes: IBA biological aspect of ancestor; IEA electronic annotation

Genes annotated directly (1):
- ODAM (odontogenic, ameloblast associated): involved in, IBA; IEA

Genes annotated directly: involved in, IEA (4):
FZD7 MMP12 WNT7A CLDN1

GO term: positive regulation of epithelial cell proliferation involved in wound healing
Any process that activates or increases the rate or extent of epithelial cell proliferation, contributing to the restoration of integrity to a damaged tissue following an injury.
Identifier: GO:0060054
Parent terms: is a positive regulation of epithelial cell proliferation; part of wound healing
